Organism: Homo sapiens
Source: Harmonizome dataset GO Biological Process Annotations 2025
Set type: biological process
Association: gene-biological process associations from curated gene annotations
Measurement: association by literature curation

Genes (31):
BBS4 BCL10 CELSR1 COBL DEAF1 DLC1 DVL2 FOLR2 FUZ GRHL2 GRHL3 IFT122 KDM2B LMO4 LRP2 MTHFD1 MTHFD1L MTHFR PAX2 PHACTR4 PLXNB2 PRICKLE1 SCRIB SEMA4C SKI
STIL TGFB1 TGFB2 TSC2 VANGL2 VASP

Gene list: neural tube closure
The last step in the formation of the neural tube, where the paired neural folds are brought together and fuse at the dorsal midline. (Gene Ontology, GO_0001843)
Link: http://amigo.geneontology.org/amigo/term/GO:0001843
